Organism: Rattus norvegicus
Source: Gene Ontology annotations
Aspect: biological process
Evidence codes: IBA biological aspect of ancestor; IDA direct assay; IMP mutant phenotype; ISO sequence orthology; ISS sequence or structural similarity

Genes annotated directly (6):
- Gfap (glial fibrillary acidic protein): acts upstream of or within positive effect, ISO
- Ntsr1 (neurotensin receptor 1): involved in, IDA PMID:12123836
- Prkcd (protein kinase C, delta): involved in, IMP PMID:17364745
- Slc1a1 (solute carrier family 1 member 1): involved in, ISO
- Slc1a2 (solute carrier family 1 member 2): involved in, ISO
- Slc1a3 (solute carrier family 1 member 3): involved in, ISS; IBA; ISO

GO term: D-aspartate import across plasma membrane
The directed import of D-aspartate from the extracellular region across the plasma membrane and into the cytosol.
Identifier: GO:0070779
Synonyms: D-aspartate import into cell; D-aspartate uptake
Parent terms: is a D-aspartate transmembrane transport; is a amino acid import across plasma membrane
